Conus leopardus: curated Gene Ontology annotations
Source: UniProt-GOA
Evidence codes: EXP inferred from experiment

extracellular region (cellular component, GO:0005576)
- P0DP17 (Contryphan-Le): located in, EXP PMID:17902199
- P0DUC3 (Contryphan Le925): located in, EXP PMID:28400262
